Organism: Homo sapiens
Source: miEAA, miRTarBase mature

microRNAs (74):
hsa-miR-362-3p hsa-miR-92b-3p hsa-miR-92a-3p hsa-miR-6124 hsa-miR-30e-5p hsa-miR-6838-5p hsa-miR-376a-3p hsa-miR-497-5p hsa-miR-3681-3p hsa-miR-124-3p hsa-miR-130b-3p hsa-miR-6074 hsa-miR-30c-5p hsa-miR-5011-5p hsa-miR-503-5p hsa-miR-16-5p hsa-miR-646 hsa-miR-128-3p hsa-miR-4797-5p hsa-miR-15b-5p hsa-miR-1-3p hsa-miR-4477a hsa-miR-6804-3p hsa-miR-6866-3p hsa-miR-548ao-5p
hsa-miR-3941 hsa-miR-891b hsa-miR-6891-5p hsa-miR-4524b-5p hsa-miR-551b-5p hsa-miR-30a-5p hsa-miR-329-3p hsa-miR-548c-3p hsa-miR-4524a-5p hsa-miR-6073 hsa-miR-3606-5p hsa-miR-15a-5p hsa-miR-6083 hsa-miR-141-5p hsa-miR-376b-3p hsa-miR-30d-5p hsa-miR-484 hsa-miR-3065-3p hsa-miR-190a-3p hsa-miR-5585-5p hsa-miR-3688-3p hsa-miR-186-5p hsa-miR-625-3p hsa-miR-216a-3p hsa-miR-30b-5p
hsa-miR-103b hsa-let-7a-5p hsa-miR-921 hsa-miR-27b-3p hsa-miR-4789-5p hsa-miR-4517 hsa-miR-188-5p hsa-miR-586 hsa-miR-27a-3p hsa-miR-491-3p hsa-miR-3148 hsa-miR-195-5p hsa-miR-8485 hsa-miR-3182 hsa-miR-1277-5p hsa-miR-32-5p hsa-miR-664a-3p hsa-miR-424-5p hsa-miR-19b-3p hsa-miR-4428 hsa-miR-3173-3p hsa-miR-603 hsa-miR-548n hsa-miR-548ax

microRNA set: CD2AP
